# increased late pro-B cell number

Organism: Mus musculus
Source: Mouse Genome Informatics, Mammalian Phenotype annotations of single-gene genotypes

greater number of the cells in the B lymphocyte lineage that undergo V-DJ rearrangement of the immunoglobulin heavy chain

Genes whose perturbation gives this phenotype (3):
- Igh (immunoglobulin heavy chain complex): Igh<tm1.1Hws>/Igh<tm1.1Hws> PMID:16272317
- Igh-J (immunoglobulin heavy chain, joining region): Igh-J<tm1Jkbv>/Igh-J<tm1Jkbv> PMID:9687526
- Rad50 (RAD50 double strand break repair protein): Rad50<tm2Jpt>/Rad50<tm2Jpt> PMID:12208847

Identifier: MP:0003134
Synonyms: increased number of late pro-B cells
Parent terms: is a abnormal late pro-B cell; is a increased pro-B cell number
